Organism: Homo sapiens
Source: miEAA, GO Annotations indirect mature

microRNAs (127):
hsa-miR-5692a, hsa-miR-4650-5p, hsa-miR-6165, hsa-miR-661, hsa-miR-16-5p, hsa-miR-4251, hsa-miR-6733-3p, hsa-miR-5196-5p, hsa-miR-3663-5p, hsa-miR-766-5p, hsa-miR-6501-5p, hsa-miR-6868-5p, hsa-miR-3154, hsa-miR-6795-5p, hsa-miR-6756-5p, hsa-miR-4463, hsa-miR-940, hsa-miR-4492, hsa-miR-561-3p, hsa-miR-656-5p, hsa-miR-331-3p, hsa-miR-4298, hsa-miR-4514, hsa-miR-4692, hsa-miR-762,
hsa-miR-132-3p, hsa-miR-6776-5p, hsa-miR-7109-5p, hsa-miR-6745, hsa-miR-625-5p, hsa-miR-5697, hsa-miR-6887-5p, hsa-miR-3972, hsa-miR-1293, hsa-miR-4446-3p, hsa-miR-4311, hsa-miR-1202, hsa-miR-195-5p, hsa-miR-194-5p, hsa-miR-6511a-3p, hsa-miR-140-3p, hsa-miR-424-5p, hsa-miR-4498, hsa-miR-3151-5p, hsa-miR-3166, hsa-miR-1324, hsa-miR-6885-5p, hsa-miR-204-3p, hsa-miR-4646-5p, hsa-miR-15a-5p,
hsa-miR-212-3p, hsa-miR-548at-5p, hsa-miR-6784-5p, hsa-miR-6770-5p, hsa-miR-646, hsa-miR-4763-3p, hsa-miR-4472, hsa-miR-4740-5p, hsa-miR-503-5p, hsa-miR-3199, hsa-miR-4697-3p, hsa-miR-197-3p, hsa-miR-142-5p, hsa-miR-95-5p, hsa-miR-498-5p, hsa-miR-224-5p, hsa-miR-6857-3p, hsa-miR-8052, hsa-miR-4524b-3p, hsa-miR-4755-3p, hsa-miR-335-5p, hsa-miR-26b-5p, hsa-miR-15b-5p, hsa-miR-4447, hsa-miR-4524b-5p,
hsa-miR-6796-5p, hsa-miR-6742-3p, hsa-miR-1207-5p, hsa-miR-383-3p, hsa-miR-6511b-3p, hsa-miR-1297, hsa-miR-4302, hsa-miR-6871-5p, hsa-miR-374b-3p, hsa-miR-4722-5p, hsa-miR-26a-5p, hsa-miR-6766-5p, hsa-miR-363-5p, hsa-miR-144-3p, hsa-miR-346, hsa-miR-4465, hsa-miR-4434, hsa-miR-193b-5p, hsa-miR-6742-5p, hsa-miR-7152-3p, hsa-miR-7847-3p, hsa-miR-4743-5p, hsa-miR-6829-3p, hsa-miR-3150b-3p, hsa-miR-765,
hsa-miR-328-5p, hsa-miR-5590-3p, hsa-miR-5001-5p, hsa-miR-6808-5p, hsa-miR-637, hsa-miR-1302, hsa-miR-6894-5p, hsa-miR-6893-5p, hsa-miR-211-3p, hsa-miR-4747-5p, hsa-miR-7154-3p, hsa-miR-4516, hsa-miR-7109-3p, hsa-miR-539-5p, hsa-miR-6855-5p, hsa-miR-5703, hsa-miR-4483, hsa-miR-3650, hsa-miR-4784, hsa-miR-6791-3p, hsa-miR-5006-5p, hsa-miR-4494, hsa-miR-3170, hsa-miR-6838-5p, hsa-miR-497-5p,
hsa-miR-4524a-5p, hsa-miR-491-5p

microRNA set: glutathione catabolic process (GO:0006751)
